Set: Kidney-L2-Cortical Vascular Smooth Muscle / Pericyte
Species: Homo sapiens
Database: Enrichr library Azimuth 2023
Set type: marker genes of a cell type
Resource: https://azimuth.hubmapconsortium.org/

Genes (9):
ACTA2 ADGRL3 CARMN KCNAB1 LMOD1 MCAM MYH11 NTRK3 PDZRN4
